Organism: Arabidopsis thaliana
Source: Gene Ontology annotations
Aspect: molecular function
Evidence codes: IBA biological aspect of ancestor; IDA direct assay; IEA electronic annotation; IMP mutant phenotype; ISS sequence or structural similarity

Genes annotated directly (7):
- ACA1: enables, IDA PMID:21695217; IEA; IBA
- GAMMA CA2 (gamma carbonic anhydrase 2): enables, ISS PMID:16407270
- GAMMA CA3 (gamma carbonic anhydrase 3): enables, ISS PMID:16407270
- GAMMA CAL1 (gamma carbonic anhydrase like 1): enables, ISS PMID:16407270
- GAMMA CA1 (gamma carbonic anhydrase 1): enables, ISS PMID:16407270
- CA1 (carbonic anhydrase 1): enables, IMP PMID:20010812; IEA
- BCA4 (beta carbonic anhydrase 4): enables, IMP PMID:20010812; IEA

Genes annotated directly: enables, IEA (11):
BCA6, ACA3, ACA5, BCA3, ACA8, ACA2, BCA5, ACA7, ACA6, CA2, ACA4

Shown not to apply (3):
- GAMMA CA1 : enables, ISS
- GAMMA CA2 : enables, IDA PMID:19808034
- GAMMA CA3 : enables, ISS

GO term: carbonate dehydratase activity
Catalysis of the reaction: hydrogencarbonate + H+ = CO2 + H2O.
Identifier: GO:0004089
Synonyms: carbonic anhydrase activity
Parent terms: is a hydro-lyase activity
